Organism: Mus musculus
Source: miEAA, GO Annotations indirect mature

microRNAs (7):
mmu-miR-26a-5p, mmu-miR-3097-3p, mmu-miR-329-3p, mmu-miR-362-3p, mmu-miR-466i-3p, mmu-miR-717, mmu-miR-758-3p

microRNA set: antigen processing and presentation of peptide antigen (GO:0048002)
